# regulation of translation (GO:0006417)

Organism: Rattus norvegicus
Source: miEAA, GO Annotations indirect mature

microRNAs (7):
rno-miR-132-3p, rno-miR-320-3p, rno-miR-212-3p, rno-miR-206-3p, rno-miR-195-5p, rno-miR-1-3p, rno-miR-141-3p
